PMC3196688-1755-8794-4-71-S3.DOC-0-extracellular Region AT Down
Homo sapiens, Enrichr library Rummagene signatures

Study: PMC3196688
Set type: gene sets mined from supplementary tables of open-access papers
Resource: https://rummagene.com/

Labelled down (158):
A2M, ACP5, ADAMTSL3, ADRA1B, AIF1, ANG, ANXA4, AOX1, AQP1, ARHGDIB, ASIC1, ASTN2, BCHE, BLNK, C1QA, C1QTNF5, CA11, CA4, CCL15, CCL21, CCL23, CCN5, CD109, CD248, CD302,
CD36, CDON, CLEC14A, CMKLR2, COL1A1, COL4A5, COL8A1, COX4I2, CPA4, CPVL, CTSB, CYYR1, DKK1, DLC1, DNASE1L1, DNASE2, EFEMP1, EMCN, EMID1, EPHA3, EPHB6, EPHX2, F13A1, F8, FABP4,
FAIM2, FANCM, FBLN1, FBLN5, FBN1, FCN1, FCN2, FGL2, FOLR2, FOLR3, FPR2, FPR3, FUCA1, GAL3ST4, GALNT15, GAS6, GHR, GLT8D2, GM2A, GNG7, GNGT2, GPER1, GPM6A, GPR146, GPR34,
GPX3, HAMP, HCAR1, HLA-DMA, HLA-DMB, HTRA1, IFI30, IGFL2, IGFL3, IGFL4, IL11RA, INHBB, ISLR, JADE1, KAZALD1, KCNA4, KCNA5, KCNJ8, LGMN, LIPA, LIPE, LOXL4, LRRC17, LRRN2, LST1,
LY86, LYVE1, LYZ, MAN1C1, MAOA, MEST, MFNG, MFRP, MMP28, MMRN1, MNDA, MRGPRF, MSR1, NDRG4, NOS3, OLFML1, OLFML3, PAMR1, PCDH17, PCDH18, PCDH7, PDE6B, PDGFD, PDGFRL, PLPP1,
PLVAP, PLXDC2, PPARG, PTP4A3, PTPRF, PYHIN1, RELN, RNASE1, RNASET2, RNF112, RNF125, SCARA3, SCARB1, SELENOP, SEMA5A, SFRP2, SGCD, SLCO2B1, SLIT3, ST3GAL5, STAB1, SULF2, TBXAS1, TCN2, TFF3,
THSD1, TINAGL1, TLR5, TLR7, TNFSF13B, TREM2, TSPAN7, WNT4
